Organism: Homo sapiens
Source: miEAA, NPInter mature

microRNAs (8):
- hsa-miR-103a-2-5p
- hsa-miR-16-1-3p
- hsa-miR-212-5p
- hsa-miR-377-3p
- hsa-miR-4458
- hsa-miR-487a-3p
- hsa-miR-877-3p
- hsa-miR-93-3p

microRNA set: KANSL3
